# prednisolone tebutate

Organism: Homo sapiens
Source: DrugCentral

Targets (9):
- GPBAR1 (G protein-coupled bile acid receptor 1): pIC50 6.6; gpcr
- SERPINA6 (serpin family A member 6): pKi 7.51; secreted
- ADAM17 (ADAM metallopeptidase domain 17): pIC50 7.83; unclassified
- NR3C2 (nuclear receptor subfamily 3 group C member 2): pKi 9.54; nuclear hormone receptor
- IL6 (interleukin 6): pIC50 8.38; cytokine
- GLUL (glutamate-ammonia ligase): pEC50 7.5; enzyme
- AR (androgen receptor): pKi 5.6; nuclear hormone receptor
- PGR (progesterone receptor): pIC50 5.68; nuclear hormone receptor
- NR3C1 (nuclear receptor subfamily 3 group C member 1): agonist; mechanism of action; pIC50 9.28; nuclear hormone receptor
